Organism: Homo sapiens
Source: Harmonizome dataset CTD Gene-Chemical Interactions
Set type: chemical
Association: gene-chemical associations by manual literature curation
Measurement: association by literature curation

Genes (16):
EGFR, BAX, DIABLO, AIFM1, PDGFRB, AKT1, CDKN1A, IGF1R, CCND1, CDK4, IRS1, EGF, MAPK1, MAPK3, CDK6, BCL2

Set: NVP-AEW541
Link: http://ctdbase.org/detail.go?type=chem&acc=C501177
